# Rhodanese

Organism: Saccharomyces cerevisiae
Source: YeastEnrichr library Pfam Domains 2019
Set type: genes whose proteins contain a domain or belong to a family

Genes (10):
DOA4, UBA4, TUM1, ARR2, YCH1, RDL1, PTP3, RDL2, UBP5, MIH1
